Organism: Homo sapiens
Source: SMPDB, Enrichment Map gene sets

Genes (8):
- GNAQ (G protein subunit alpha q)
- GNB1 (G protein subunit beta 1)
- GNG2 (G protein subunit gamma 2)
- HRH1 (histamine receptor H1)
- ITPR1 (inositol 1,4,5-trisphosphate receptor type 1)
- NFKB1 (nuclear factor kappa B subunit 1)
- PLCB1 (phospholipase C beta 1)
- PRKCB (protein kinase C beta)

Pathway: Mepyramine H1-Antihistamine Action
Identifier: SMP0057583
